Organism: Gallus gallus
Source: Gene Ontology annotations
Aspect: molecular function
Evidence codes: IBA biological aspect of ancestor; IEA electronic annotation; ISS sequence or structural similarity

Genes annotated directly (2):
- ABHD12 (abhydrolase domain containing 12): enables, IBA; IEA; ISS
- ABHD12B (abhydrolase domain containing 12B): enables, IBA

GO term: phosphatidylserine lysophospholipase A1 activity
Catalysis of the reaction: a 1-acyl-sn-glycero-3-phospho-L-serine + H2O = sn-glycero-3-phospho-L-serine + a fatty acid + H+.
Identifier: GO:0120560
Synonyms: phosphatidylserine lysophospholipase A1-type activity
Parent terms: is a lysophospholipase A1 activity
